sleep deprivation-induced brood size reduction enhanced
Caenorhabditis elegans, WormBase phenotype annotations

The reduction in brood size caused by sleep deprivation is enhanced, compared to controls.

Identifier: WBPhenotype:0002595
Parent terms: is a reduced brood size

Genes whose perturbation gives this phenotype (5):
- daf-16 (Forkhead box protein O): (allele) WBPaper00052970
- R13H8.3 (ncRNA): (allele) WBPaper00052970
- R13H8.4 (ncRNA): (allele) WBPaper00052970
- R13H8.5 (ncRNA): (allele) WBPaper00052970
- R13H8.6: (allele) WBPaper00052970
